Organism: Caenorhabditis elegans
Source: WormEnrichr library Anatomic Associations WormBase 2018
Set type: genes associated with an anatomical structure

Genes (97):
mec-6, inx-6, nmr-1, cni-1, nhr-83, mab-21, lgc-55, dop-5, vab-15, pdf-1, deg-3, vem-1, pnc-1, flp-11, flp-22, unc-116, msi-1, grld-1, deg-1, acr-16, cam-1, cfi-1, frpr-4, sol-2, acr-18,
tor-2, rab-6.2, pept-3, rig-6, acc-1, ser-1, lite-1, dhc-3, pdf-2, unc-29, egl-5, tol-1, rig-1, cank-26, ceh-14, magi-1, grk-2, cho-1, mpz-1, wrk-1, csk-1, lgc-35, nhr-67, sra-11, seb-3,
pdfr-1, goa-1, unc-9, tax-6, mab-9, inx-19, ace-2, flp-20, inx-7, glr-2, unc-7, add-1, unc-103, fax-1, lin-11, rig-3, gur-3, glr-1, flp-18, mps-4, dbl-1, pef-1, lag-2, rig-5, rab-6.1,
unc-42, lgc-58, gpa-16, npr-4, inx-13, src-1, unc-17, unc-6, unc-46, unc-3, unc-36, unc-8, ser-2, dkf-1, acr-15, mps-3, ast-1, kel-8, gpa-14, flp-1, ncs-1, ncam-1

Gene set: command interneuron(WBbt:0007804)
